Organism: Mus musculus
Source: Gene Ontology annotations
Aspect: biological process
Evidence codes: IDA direct assay; NAS non-traceable author statement

Genes annotated directly (4):
- Mlst8 (MTOR associated protein, LST8 homolog (S. cerevisiae)): involved in, NAS PMID:20670887
- Mtor (mechanistic target of rapamycin kinase): involved in, NAS PMID:20670887
- Rptor (regulatory associated protein of MTOR, complex 1): involved in, NAS PMID:20670887
- Tigar (Trp53 induced glycolysis regulatory phosphatase): involved in, IDA PMID:24872551

Complexes and other annotated entities (1):
- mTORC1 complex: involved in, NAS PMID:20670887

GO term: positive regulation of pentose-phosphate shunt
Any process that activates or increases the frequency, rate or extent of pentose-phosphate shunt.
Identifier: GO:1905857
Parent terms: is a regulation of pentose-phosphate shunt; is a positive regulation of purine nucleotide metabolic process
Regulates: positively regulates pentose-phosphate shunt
